# Eicosanoid Synthesis Homo sapiens WP167

Organism: Homo sapiens
Source: Enrichr library WikiPathways 2016
Set type: genes taking part in a curated pathway
Resource: http://www.wikipathways.org/index.php/Download_Pathways

Genes (24):
PTGDS, PTGS2, ALOX12, PTGES, ALOX15B, GGT2P, ALOX5, ALOX15, PTGES2, GGTLC2, PTGS1, DPEP1, GGTLC1, ALOX5AP, LOC102724197, PLA2G2A, TBXAS1, PLA2G6, GGT1, PNPLA8, PNPLA3, LTC4S, PTGIS, LTA4H
